Organism: Homo sapiens
Source: Probes & Drugs

Targets (26):
- TDP1 (tyrosyl-DNA phosphodiesterase 1): biochemical pActivity 6.6
- DRD1 (dopamine receptor D1): biochemical pActivity 6.21
- GMNN (geminin DNA replication inhibitor): biochemical pActivity 4.85
- MAPT (microtubule associated protein tau): biochemical pActivity 4.65
- PHKA2 (phosphorylase kinase regulatory subunit alpha 2): biochemical pActivity 5.8
- HPGD (15-hydroxyprostaglandin dehydrogenase): biochemical pActivity 5.55
- RECQL (RecQ like helicase): biochemical pActivity 5.45
- MAPK1 (mitogen-activated protein kinase 1): biochemical pActivity 4.6
- FFP: biochemical pActivity 4.35
- PMP22 (peripheral myelin protein 22): biochemical pActivity 4.32
- GAA (alpha glucosidase): biochemical pActivity 5.2
- NPSR1 (neuropeptide S receptor 1): biochemical pActivity 6.2
- DRD2 (dopamine receptor D2): biochemical pActivity 9.62
- DRD4 (dopamine receptor D4): biochemical pActivity 8.38
- LMNA (lamin A/C): biochemical pActivity 4.75
- DRD5 (dopamine receptor D5): biochemical pActivity 8.38
- ALDH1A1 (aldehyde dehydrogenase 1 family member A1): biochemical pActivity 4.47
- TGR: biochemical pActivity 5.8
- DRD3 (dopamine receptor D3): biochemical pActivity 8.38
- THRB (thyroid hormone receptor beta): biochemical pActivity 4.6
- PKM (pyruvate kinase M1/2): biochemical pActivity 4.5
- MTOR (mechanistic target of rapamycin kinase): cellular pActivity 4.86
- KDM4E (lysine demethylase 4E): biochemical pActivity 4.65
- FBXO3 (F-box protein 3): biochemical pActivity 4.62
- RORC (RAR related orphan receptor C): biochemical pActivity 4.62
- PTPN11 (protein tyrosine phosphatase non-receptor type 11): biochemical pActivity 4.95

Compound: R(-)-N-Allylnorapomorphine hydrobromide
